Organism: Homo sapiens
Source: UniBind robust binding sites (part 2 of 3)
Method: ChIP-seq peaks with a well-placed motif match, within 1000 bases of a transcription start site; from most of the collection's experiments

Genes with a site, most supported first, continued:
APPL2, AC078874.1, TMEM263, WSCD2, FICD, LINC01498, SART3, ISCU, CORO1C, USP30, ALKBH2, TCHP, C12orf76, ATP2A2, ENSG00000289311, ARPC3, VPS29, RAD9B, ENSG00000278993, PPTC7, ATXN2, ATXN2-AS, ERP29, TMEM116, NAA25,
HECTD4, PTPN11, SDSL, ENSG00000257359, RBM19, MAP1LC3B2, SPRING1, RNFT2, RFC5, TAOK3, SUDS3, LOC124903031, PRKAB1, PRKAB1-AS1, RPLP0, PXN-AS1, DYNLL1, SRSF9, COQ5, RNF10, LOC128071547, MLEC, OASL, ANAPC5, RNF34,
KDM2B, ENSG00000256742, RHOF, AC084018.1, LINC02985, VPS33A, ENSG00000256861, ZCCHC8, AC127002.2, RSRC2, KNTC1, DENR, VPS37B, ABCB9, OGFOD2, ENSG00000256028, ARL6IP4, SBNO1, SBNO1-AS1, MIR8072, KMT5A, SNRNP35, DDX55, TCTN2, SCARB1,
ENSG00000249345, AC079949.6, SLC15A4, AC073578.2, PUS1, ENSG00000255992, EP400, PGAM5, ANKLE2, GOLGA3, CHFR, ENSG00000236617, ZNF26, ZNF84, ZNF84-DT, ZNF140, EEF1AKMT1, MICU2, MIPEP, PCOTH, PARP4, CPAP, ENSG00000273628, RPL21, ENSG00000234772,
ENSG00000275294, MTIF3, ENSG00000289827, USPL1, HMGB1, HSPH1, B3GLCT, ENSG00000270008, PDS5B, ENSG00000288767, RFC3, CCDC169, CCDC169-SOHLH2, SPART-AS1, SPART, ALG5, MRPS31, SLC25A15, KBTBD6, KBTBD6-DT, KBTBD7, MTRF1, VWA8, VWA8-AS1, AKAP11,
TSC22D1, ENSG00000225727, NUFIP1, GPALPP1, GTF2F2, TPT1, ENSG00000170919, SLC25A30, ENSG00000251015, ZC3H13, CPB2-AS1, ESD, LINC00562, SUCLA2, NUDT15, MED4, RB1, RB1-DT, EBPL, KPNA3, AL136301.1, INTS6, RPS4XP16, INTS6-AS1, DHRS12,
ENSG00000231856, ATP7B, ALG11, MRPS31P5, ENSG00000250299, ENSG00000273784, SUGT1, SUGT1-DT, DIAPH3, TDRD3, DIS3, PIBF1, UCHL3, ENSG00000261553, FBXL3, MYCBP2-AS1, AC001226.1, MYCBP2, LOC127898562, OBI1, NDFIP2, NDFIP2-AS1, SPRY2, ENSG00000229246, MIR17HG,
ENSG00000289878, GPR180, DNAJC3, DNAJC3-DT, ENSG00000234267, AL353581.1, UBAC2, UBAC2-AS1, TM9SF2, ENSG00000203441, TPP2, ERCC5, EFNB2, TNFSF13B, RAB20, ING1, PRECSIT, F10-AS2, PCID2, CUL4A, LAMP1, GAS6, GAS6-DT, CDC16, UPF3A,
CHAMP1, ENSG00000229723, ENSG00000259060, ANG, RNASE4, ENSG00000259171, RNASE1, ENSG00000259130, NDRG2, ZNF219, HNRNPC, SUPT16H, LOC107984643, CHD8, METTL3, ABHD4, AC243965.2, LRP10, RBM23, ENSG00000237054, HAUS4, MIR4707, C14orf93, PSMB5, ACIN1,
ENSG00000270433, DCAF11, NRL, IRF9, IPO4, AL136295.17, TM9SF1, ENSG00000288820, KHNYN, SDR39U1, ENSG00000258744, FOXG1, LINC01551, G2E3, SCFD1, HECTD1, NUBPL, ENSG00000257155, ARHGAP5, SNX6, BAZ1A, ENSG00000151327, MBIP, AL132857.1, PAX9,
SLC25A21, SLC25A21-AS1, MIPOL1, MIA2, MIA2-AS1, KLHL28, TOGARAM1, PRPF39, PRPF39-DT, FKBP3, FANCM, MIS18BP1, RPL36AL, MGAT2, KLHDC1, NEMF, RN7SL3, ARF6, VCPKMT, L2HGDH, DMAC2L, SAV1, ENSG00000289866, RTRAF, ERO1A,
CDKN3, CNIH1, GMFB, SAMD4A, ENSG00000285774, MAPK1IP1L, FBXO34, FBXO34-AS1, TIMM9, KIAA0586, DAAM1, PCNX4, PCNX4-DT, PPM1A, MNAT1, HIF1A, ENSG00000258777, PPP2R5E, ENSG00000261242, WDR89, LOC105370532, SGPP1, MTHFD1, ENSG00000234911, SPTB,
ENSG00000288779, FUT8, ENSG00000276116, ATP6V1D, EIF2S1, PIGH, VTI1B, RDH11, DCAF5, EXD2, SLC39A9, ERH, COX16, SIPA1L1, SIPA1L1-AS1, PSEN1, ENSG00000133961, MIDEAS, COQ6, FAM161B, BBOF1, ENTPD5, ALDH6A1, LIN52, LTBP2,
FCF1, AREL1, YLPM1, DLST, EIF2B2, MLH3, NEK9, AL049780.2, ENSG00000259687, IRF2BPL, AC007686.3, LINC02288, AHSA1, VIPAS39, ALKBH1, SLIRP, ADCK1, ENSG00000284959, AL136040.2, GTF2A1, GTF2A1-AS1, STON2, TDP1, ENSG00000275198, LINC02321,
GOLGA5, UBR7, GON7, IFI27, AL132990.1, GLRX5, SNHG10, CCNK, SETD3, CYP46A1, WARS1, MIR377, AL118558.3, ENSG00000289482, HSP90AA1, ZNF839, AL132801.1, EIF5, ENSG00000291313, MARK3, ENSG00000279140, TEDC1, ENSG00000259425, ENSG00000291163, TUBGCP5,
UBE3A, NSMCE3, TJP1, FAN1, OTUD7A, KATNBL1, NOP10, NUTM1, LPCAT4, ZNF770, MEIS2, AC078909.1, ENSG00000288808, SPRED1, TSLIG3B, FSIP1, LOC105370941, BMF, KNL1, INO80, OIP5, NUSAP1, NDUFAF1, LTK, RPAP1,
JMJD7-PLA2G4B, JMJD7, AC020659.2, ZNF106, CDAN1, TTBK2, UBR1, TMEM62, CCNDBP1, AC068724.1, LOC124903478, MAPDA, LCMT2, TUBGCP4, ZSCAN29, MFAP1, WDR76, CTDSPL2, ENSG00000259595, EIF3J, EIF3J-DT, SPG11, B2M, PATL2, TRIM69,
AFG2B, ENSG00000259354, SLC30A4, ENSG00000179362, BLOC1S6, ENSG00000260170, SECISBP2L, GALK2, COPS2, GABPB1-IT1, USP8, TRPM7, LOC128092252, SPPL2A, AP4E1, ENSG00000273674, SCG3, MAPK6, MAPK6-DT, ARPP19, ATOSA, RSL24D1, RAB27A, AC018926.2, PIGB,
PIGBOS1, NEDD4, MNS1, ZNF280D, LINC03065, POLR2M, ALDH1A2, LIPC, AC018904.2, ADAM10, ENSG00000286897, MINDY2, MINDY2-DT, RNF111, GTF2A2, BNIP2, TLN2, TPM1, ENSG00000259498, LACTB, RPS27L, APH1B, USP3, HERC1, SNX1,
CSNK1G1, PCLAF, ENSG00000259316, ZNF609, PLEKHO2, ENSG00000249240, SPG21, CLPX, RNU5A-1, DPP8, SLC24A1, INTS14, ZWILCH, RPL4, SMAD6, SMAD3, ENSG00000259347, MAP2K5, MAP2K5-DT, ANP32A, GLCE, KIF23, KIF23-AS1, ENSG00000245750, TLE3,
MYO9A, SENP8, PKM, HEXA, HEXA-AS1, ENSG00000260729, ARIH1, ENSG00000261423, BBS4, HIGD2B, ADPGK, ADPGK-AS1, CD276, AC090826.2, UBL7, UBL7-DT, ARID3B, ENSG00000275527, EDC3, COX5A, RPP25, NEIL1, ENSG00000275645, SIN3A, AC105137.2,
PTPN9, SNUPN, ENSG00000260235, LOC101929408, UBE2Q2, FBXO22, ETFA, CIB2, SKIC8, AC090607.5, CHRNA5, MORF4L1, MTHFS, AC015871.7, ST20-MTHFS, ENSG00000288604, ENSG00000279719, ZFAND6, MESD, TLNRD1, MEX3B, RPS17, ENSG00000278013, ENSG00000284803, C15orf40,
ENSG00000260608, ENSG00000288850, TM6SF1, AC024270.5, UBE2Q2P1, LINC00933, ENSG00000176700, ENSG00000291159, SEC11A, PDE8A, DET1, ENSG00000173867, AEN, TICRR, ANPEP, AP3S2, ZNF710, IDH2, ENSG00000259685, SEMA4B, NGRN, ENSG00000275674, IQGAP1, CRTC3, LOC105370969,
MAN2A2, UNC45A, HDDC3, VPS33B, VPS33B-DT, AC068831.6, ENSG00000284946, SLCO3A1, AC106028.2, AC106028.4, ENSG00000272888, ENSG00000288872, CHD2, MIR3175, NR2F2, NR2F2-AS1, MIR1469, TTC23, LRRC28, LINS1, ASB7, CHSY1, SNRPA1, SNRPA1-DT, TM2D3,
ENSG00000289028, POLR3K, SNRNP25, MPG, FAM234A, MRPL28, DECR2, RAB40C, MCRIP2, JMJD8, WDR24, Z92544.2, Z97653.1, ANTKMT, CIAO3, UBE2I, AC120498.9, BAIAP3, TSR3, GNPTG, UNKL, UQCC4, CLCN7, CRAMP1, IFT140,
NME3, EME2, MRPS34, TBL3, ENSG00000277602, GFER, SYNGR3, TRAF7, SNORD60, SNHG19, ENSG00000281010, E4F1, ECI1, AMDHD2, ENSG00000215154, LOC652276, KCTD5, ENSG00000279901, PRSS27, PRSS30P, LOC101929566, ENSG00000289222, FLYWCH1, LOC124903629, ZNF205,
AJ003147.1, ZNF200, ZNF263, TIGD7, ZNF75A, NAA60, ENSG00000263212, IFT38, SLX4, LOC105371062, LINC01569, ENSG00000288935, HMOX2, NMRAL1, DNAAF8, ANKS3, ALG1, NAGPA, ENSG00000140650, TMEM186, MIR548H2, RSL1D1, ENSG00000263307, ERCC4, BFAR,
PDXDC1, NDE1, MARF1, MIR484, ABCC1, ARL6IP1, ENSG00000260342, COQ7, COQ7-DT, GPRC5B, REXO5, ERI2, LYRM1, DCUN1D3, ABCA15P, ENSG00000283421, MOSMO, AC092119.3, POLR3E, USP31, COG7, LOC124903667, GGA2, NDUFAB1, PALB2,
DCTN5, PLK1, ARHGAP17, ENSG00000260714, LINC02175, NSMCE1, NSMCE1-DT, CLN3, ENSG00000261832, APOBR, SGF29, AC020765.2, ATXN2L, AC145285.3, ATP2A1, ATP2A1-AS1, RABEP2, MAZ, AC009133.4, AC009133.2, ENSG00000280607, PRRT2, ENSG00000238045, ENSG00000280893, PAGR1,
CDIPT, CDIPTOSP, AC120114.2, TMEM219, HIRIP3, INO80E, ALDOA, AC093512.1, PPP4C, CD2BP2, ENSG00000260219, ZNF771, SEPHS2, ZNF768, ENSG00000278922, ZNF764, ZNF688, AC002310.2, ZNF785, AC093249.2, ENSG00000261680, PRR14, FBRS, SRCAP, SRCAP-AS1,
RNF40, CFAP119, ENSG00000280211, ZNF629, BCL7C, MIR762, AC135048.2, SETD1A, AC135048.3, STX4, ZNF668, ZNF646, KAT8, AC135050.5, AC026471.4, ARMC5, AC026471.1, RUSF1, RUSF1-DT, ENSG00000260909, ORC6, HDIP1, DNAJA2, DNAJA2-DT, RNA5SP424,
PHKB, ITFG1, SIAH1, N4BP1, ENSG00000289119, ENSG00000260249, LINC02168, LINC02128, CHD9, RBL2, IRX5, ENSG00000289307, OGFOD1, NUDT21, MT2A, NUP93, NUP93-DT, HERPUD1, PLLP, POLR2C, DOK4, SPMIP8, CFAP20, ENSG00000260927, CFAP263,
SETD6, ENSG00000289004, CNOT1, ENSG00000260851, TK2, AC010542.4, CKLF, CKLF-CMTM1, CMTM3, PDP2, CIAO2B, CES2, PHAF1, E2F4, ATP6V0D1, ATP6V0D1-DT, CTCF, LOC100505942, ENKD1, C16orf86, TSNAXIP1, RANBP10, EDC4, SLC12A4, SLC7A6OS,
PRMT7, UTP4, CHTF8, DERPC, SNTB2, NIP7, COG8, CYB5B, NQO1, NQO1-DT, NOB1, FCSK, CMTR2, LOC102723786, TAT-AS1, ZNF821, DHX38, TXNL4B, PMFBP1, PSMD7, PSMD7-DT, RFWD3, TMPOP2, MLKL, TMEM231,
AC025287.2, ADAT1, KARS1, ENSG00000166848, MON1B, WWOX, LOC112268165, ENSG00000260479, CMC2, CENPN, ENSG00000286221, PKD1L2, BCO1, GAN, ENSG00000289067, CMIP, AC099524.1, ENSG00000289733, HSBP1, CDH13-AS2, ENSG00000288849, MBTPS1, ENSG00000260018, HSDL1, DNAAF1,
TAF1C, MEAK7, ENSG00000261471, ZDHHC7, LINC02139, MIR5093, COX4I1, EMC8, FBXO31, MAP1LC3B, KLHDC4, ENSG00000260498, AC126696.1, ZFPM1-AS1, ZC3H18, ENSG00000289151, APRT, ZNF778, ZNF778-DT, ANKRD11, ENSG00000197912, RPL13, ENSG00000200084, ZNF276, FANCA,
TCF25, DEF8, CENPBD1P, AFG3L1P, DRC4, URAHP, PRDM7, CRK, MYO1C, RILP, TLCD2, WDR81, MIR22HG, DPH1, OVCA2, AC090617.10, AC090617.3, MIR212, MIR132, TSR1, ENSG00000289388, MNT, ATP2A3, ZZEF1, CYB5D2,
ARRB2, MED11, ZMYND15, CXCL16, PSMB6, RNF167, SLC25A11, ZNF232, ZNF232-AS1, DHX33, ENSG00000262099, DERL2, MIS12, MED31, C17orf100, PHF23, GABARAP, ENSG00000279641, ELP5, CTDNEP1, CLDN7, SLC2A4, AC003688.2, NLGN2, TMEM256,
ENSG00000262481, CHRNB1, ZBTB4, ENSG00000181222, SENP3, EIF4A1, ENSG00000264772, MPDU1, MPDU1-AS1, ENSG00000288748, ENSG00000288929, ENSG00000275011, ENSG00000214999, ALOXE3, PER1, VAMP2, SNORD118, TMEM107, ENSG00000266824, AURKB, PFAS, SLC25A35, NDEL1, AC087501.1, SCO1,
ADPRM, MAP2K4, RPL21P122, PIGL, UBB, SNHG29, ENSG00000277108, NT5M, PEMT, AC020558.1, DRG2, FLII, SMCR8, TOP3A, TRIM16L, USP22, TMEM11, TMEM11-DT, WSB1, MIR4522, LINC03146, ALDOC, SPAG5, ENSG00000227543, RPL23A,
SNORD42B, NEK8, TRAF4, AC010761.2, AC010761.5, FAM222B, ENSG00000264066, MIR451B, MIR144, MIR4732, MIR451A, FLOT2, AC024267.6, DHRS13, MYO18A, NUFIP2, TP53I13, ABHD15, ENSG00000290082, GIT1, NSRP1, AC104984.2, hsa-mir-423, MIR423, MIR3184,
BLMH, AC127024.2, ATAD5, RPS17P3, TEFM, NF1, MIR4733HG, MIR4733, AC007923.4, ENSG00000265794, ZNF207, MIR632, TMEM98, LIG3, RFFL, RAD51D, NLE1, ENSG00000267321, PEX12, TAF15, AC015849.2, ZNHIT3, PIGW, MYO19, GGNBP2,
DHRS11, AATF, ACACA, SOCS7, MLLT6, PSMB3, PIP4K2B, CWC25, MIR4727, RPL23, SNORA21, LASP1, FBXL20, AC005288.1, ERBB2, PGAP3, MIEN1, GRB7, GSDMB, PSMD3, NR1D1, WIPF2, RARA, ENSG00000287644, TOP2A,
CCR7, SMARCE1, AC073508.3, AC019349.1, ENSG00000278954, EIF1, JUP, CNP, NKIRAS2, DNAJC7, RAB5C, ENSG00000267261, ENSG00000267658, STAT5A, STAT5B, STAT3, NAGLU, ENSG00000266929, COASY, PSMC3IP, AC067852.5, CCR10, EZH1, VPS25, AARSD1,
PTGES3L-AARSD1, RUNDC1, PTGES3L, BRCA1, NBR2, NBR1, ENSG00000267002, ENSG00000267340, LOC124904138, LINC00910, ENSG00000288909, DHX8, ETV4, DUSP3, G6PC3, HROB, TMUB2, ASB16-AS1, ATXN7L3, SLC25A39, LOC124904009, DBF4B, KIF18B, ENSG00000267334, PLCD3,
ACBD4, HEXIM1, AC142472.1, FMNL1, ENSG00000267121, SPATA32, ENSG00000267278, KANSL1, KANSL1-AS1, ENSG00000291018, ENSG00000261575, WNT3, CDC27, KPNB1, KPNB1-DT, TBX21, LRRC46, MRPL10, SCRN2, SP2, ENSG00000264920, CDK5RAP3, HOXB3, MIR10A, AC103702.1,
HOXB-AS3, HOXB6, HOXB9, ENSG00000244649, LINC03057, SNF8, ENSG00000289021, ZNF652, ZNF652-AS1, PHB1, SLC35B1, AC015795.1, H1-9P, MRPL27, EME1, LRRC59, ANKRD40, TOB1, TOB1-AS1, NME1-NME2, NME1, NME2, MBTD1, UTP18, COX11,
STXBP4, COIL, AKAP1, AKAP1-DT, MRPS23, SRSF1, ENSG00000266086, ENSG00000279069, MKS1, LOC105371841, TSPOAP1, TSPOAP1-AS1, SUPT4H1, RNF43, ENSG00000285897, MTMR4, ENSG00000289147, LOC124904154, ENSG00000290039, RNU1-108P, RNVU1-34, PRR11, SKA2, SMG8, MIR4729,
HEATR6, ENSG00000267416, LOC100996660, AC025048.7, APPBP2, ENSG00000259349, PPM1D, BRIP1, AC005828.4, CYB561, DCAF7, ENSG00000288894, TACO1, CCDC47, DDX42, PSMC5, FTSJ3, SMARCD2, TCAM1P, ERN1, ENSG00000289957, POLG2, DDX5, CEP95, PSMD12,
NOL11, BPTF, AMZ2, AC005332.1, WIPI1, SLC39A11, COG1, VCF1, MTNAP1, CDC42EP4, RPL38, FDXR, CDR2L, ARMC7, NT5C, ENSG00000279035, JPT1, SUMO2, GRB2, ENSG00000265342, TMEM94, CASKIN2, TSEN54, RECQL5, SAP30BP,
UNC13D, WBP2, MRPL38, FBF1, ACOX1, TEN1, TEN1-CDK3, EXOC7, UBALD2, SPHK1, SNHG16, AC015802.4, JMJD6, METTL23, SRSF2, RNU6-97P, MGAT5B, SEC14L1, SNHG20, SCARNA16, MIR6516, SEPTIN9, TMC6, ENSG00000267737, PGS1,
USP36, CANT1, CBX2, CBX8, ENSG00000289689, GAA, ENDOV, RNF213-AS1, AC120024.1, RPTOR, ENSG00000289764, CHMP6, ENSG00000280351, BAIAP2, BAIAP2-DT, RENO1, AC110285.5, MIR4740, ACTG1, NPLOC4, TSPAN10, CCDC137, OXLD1, P4HB, ARHGDIA,
PCYT2, PYCR1, ASPSCR1, LRRC45, CENPX, GPS1, RFNG, DUS1L, CCDC57, CSNK1D, ENSG00000287737, AC132872.1, LINC01970, TEX19, OGFOD3, CYBC1, AC132938.6, NARF, NARF-AS2, FOXK2, WDR45B, ENSG00000279613, RAB40B, ENSG00000289945, TBCD,
TYMS, ENSG00000176912, AP000894.3, LPIN2, MYL12A, AP005329.3, MYL12B, MYL12-AS1, LINC00667, ENSG00000264575, AP001496.2, AP001496.1, ENSG00000266708, MTCL1, ANKRD12, NDUFV2-AS1, TWSG1, TWSG1-DT, AP001033.3, RALBP1, RAB31, CHMP1B, ENSG00000266955, AFG3L2, CEP76,
PSMG2, PTPN2, SEH1L, ROCK1, ESCO1, SNRPD1, ABHD3, MIB1, RBBP8, AC090912.1, MIR4741, AC011731.1, RIOK3, RMC1, NPC1, IMPACT, ZNF521, ENSG00000264193, SS18, TAF4B, ENSG00000265888, TRAPPC8, AC009831.1, ZNF397, ZNF24,
ZNF396, RMP24, ENSG00000278986, RPRD1A, ELP2, SLC39A6, ENSG00000288917, MOCOS, COSMOC, FHOD3, PIK3C3, EPG5, ATP5F1A, HAUS1, ARK2N, SMAD2, RPL17-C18orf32, RPL17, SNORD58B, MBD1, ELAC1, ENSG00000267699, C18orf54, STARD6, LOC105372126,
RPL21P126, ONECUT2, ATP8B1-AS1, NEDD4L, ENSG00000266946, PHLPP1, VPS4B, TMX3, ZNF407, ZNF407-AS1, TSHZ1, ENSG00000264116, ZNF236, ZNF236-DT, MBP, MIER2, MADCAM1, TPGS1, ENSG00000266933, POLRMT, ARID3A, AC004528.1, TMEM259, RNU6-2, ARHGAP45,
GPX4, SBNO2, ENSG00000267736, ATP5F1D, MIDN, ENSG00000288704, CIRBP, CIRBP-AS1, FAM174C, NDUFS7, GAMT, DAZAP1, RPS15, ADAMTSL5, MBD3, UQCR11, ENSG00000267059, TCF3, KLF16, AC012615.1, ADAT3, SCAMP4, MKNK2, PLEKHJ1, SF3A2,
MIR6789, OAZ1, ENSG00000273734, AC005258.2, LMNB2, AC092068.1, MIR7850, THOP1, ZNF57, ENSG00000288906, TLE6, TLE2, NCLN, FZR1, MFSD12, AC005786.2, CACTIN, APBA3, MRPL54, ZFR2, DAPK3, EEF2, PIAS4, ZBTB7A, SIRT6,
ANKRD24, FSD1, STAP2, HDGFL2, AC011498.1, LRG1, ENSG00000267385, TIPE1, MIR7-3HG, MIR7-3, FEM1A, AC005523.1, TICAM1, SAFB2, SAFB, RPL36, HSD11B1L, MICOS13, CATSPERD, LONP1, DUS3L, RANBP3, RANBP3-DT, RFX2, CLPP,
AC011491.3, GTF2F1, ENSG00000214347, MIR6790, SLC25A23, TNFSF9, AC008760.2, PNPLA6, XAB2, PET100, ENSG00000268400, TRAPPC5, EVI5L, SNAPC2, CTXN1, ENSG00000269139, RAB11B, MIR4999, RAB11B-AS1, MARCHF2, HNRNPM, ENSG00000279827, ADAMTS10, NFILZ, ZNF558,
MBD3L1, AC008734.2, ZNF317, ZNF699, ZNF559, ZNF559-ZNF177, ENSG00000283108, ZNF266, ENSG00000287275, ZNF426, ZNF426-DT, ZNF121, ZNF562, ENSG00000196605, FBXL12, UBL5, PIN1, PIN1-DT, EIF3G, MIR4322, S1PR2, ICAM1, ICAM4, ICAM5, ICAM4-AS1,
CDC37, MIR1181, PDE4A, CDKN2D, ILF3, ILF3-DT, CARM1, YIPF2, TIMM29, SMARCA4, LDLR, ENSG00000267174, RAB3D, TMEM205, CCDC159, PRKCSH, ODAD3, ZNF653, ENSG00000267477, ECSIT, ZNF627, ZNF441, ZNF491, AC008543.5, ZNF69,
ZNF700, ENSG00000267179, ZNF433, ZNF433-AS1, ENSG00000214189, ENSG00000290812, ENSG00000248406, ZNF443, ENSG00000268870, ENSG00000196826, ZNF564, ENSG00000230310, ZNF791, ZNF490, WDR83OS, ENSG00000269590, DHPS, ENSG00000285589, FBXW9, TNPO2, GET3, AC018761.3, RTBDN-AS1, DNASE2, AC020934.2,
GCDH, SYCE2, MIR5695, FARSA, NFIX, TRMT1, STX10, IER2, C19orf53, AC008686.1, BRME1, CC2D1A, DCAF15, ENSG00000141858, ASF1B, ADGRL1-AS1, AC011509.3, ADGRE5, PKN1, GIPC1, DNAJB1, TECR, MIR639, ADGRE3, ZNF333,
ADGRE2, AKAP8, AC005785.1, WIZ, FAM32A, AP1M1, AC020911.3, CHERP, AC008764.6, SLC35E1, LOC105372295, MED26, ENSG00000141979, SIN3B, MYO9B, HAUS8, USE1, BABAM1, ENSG00000269307, DDA1, ANO8, GTPBP3, PGLS, PGLS-DT, RPL18A,
MAST3, IFI30, MPV17L2, PDE4C, LSM4, GDF15, MIR3189, UBA52, REX1BD, KLHL26, UPF1, COPE, DDX49, SUGP2, ARMC6, NR2C2AP, SUGP1, MAU2, GATAD2A, TSSK6, NDUFA13, ENSG00000258674, PBX4, GMIP, ATP13A1,
ZNF93, ZNF100, LINC01858, RPSA2, ZNF726, LINC00662, LINC02987, AC093074.1, ERVE-5, POP4, PLEKHF1, URI1, DPY19L3, DPY19L3-DT, PDCD5, GPATCH1, AC008738.1, ENSG00000289378, KCTD15, GARRE1, PDCD2L, UBA2, LOC124904695, LSR, USF2,
DMKN, RBM42, KMT2B, LIN37, PROSER3, ARHGAP33, ENSG00000267786, SDHAF1, CAPNS1, ZFP14, AC092295.1, ZNF260, ZNF529, ZNF529-AS1, ZNF567, ENSG00000225975, ZNF850, ZNF850-DT, ZNF790, ZNF829, ZNF568, ZNF585B, ZNF570, ZNF569, ZNF540,
ZNF571, ZNF573, ENSG00000267422, SIPA1L3, WDR87, CATSPERG, PSMD8, TSLIG3C, SIRT2, NFKBIB, SARS2, MRPS12, FBXO17, AC011455.6, IFNL1, PAF1, MED29, ZFP36, PLEKHG2, RPS16, SUPT5H, TIMM50, EID2B, AC011500.3, EID2,
PSMC4, ZNF780A, AC005614.1, ENSG00000269749, MAP3K10, PLD3, C19orf47, SERTAD3, ITPKC, COQ8B, AXL, CCDC97, LOC105372401, TGFB1, TMEM91, EXOSC5, BCKDHA, DMAC2, RPS19, ERFL, ZNF574, ENSG00000289115, POU2F2, ENSG00000254887, MIR4323,
CIC, MEGF8, CEACAM1, ZNF575, ZNF576, IRGQ, SRRM5, SMG9, KCNN4, LYPD5, ZNF45, ZNF222, ENSG00000267022, ENSG00000267144, ZNF284, ZNF225-AS1, ZNF225, ZNF234, ENSG00000289428, ZNF226, AC138470.2, ZNF227, ZNF233, ZNF235, ZNF180,
CEACAM19, TOMM40, ENSG00000267282, CLASRP, ENSG00000267348, PPP1R37, ERCC2, PPP1R13L, ERCC1, FOSB, RTN2, PPM1N, VASP, OPA3, EML2, QPCTL, SNRPD2, FBXO46, SIX5, SYMPK, PPP5C, CALM3, PPP5D1P, ARHGAP35, ZC3H4,
MIR3190, MIR3191, BBC3, LOC124904731, CCDC9, AC008532.1, KPTN, ENSG00000268061, NAPA, BICRA, BICRA-AS2, CABP5, AC011466.3, LIG1, ZSWIM9, CARD8, CARD8-AS1, ODAD1, GRWD1, LMTK3, SPHK2, RPL18, DBP, SEC1P, IZUMO1,
PPP1R15A, DHDH, FTL, PPFIA3, C19orf73, HRC, TRPM4, TEAD2, DKKL1, PIH1D1, RPS11, RCN3, PRRG2, NOSIP, RRAS, SCAF1, BCL2L12, IRF3, PRMT1, AP2A1, LOC105372435, MED25, TBC1D17, AKT1S1, KCNC3,
GARIN5A, EMC10, KLK15, KLK8, KLK13, CTU1, ETFB, AC008750.5, ENSG00000268957, ZNF613, ZNF350, ZNF615, ZNF614, ZNF841, ZNF616, PPP2R1A, ZNF836, ENSG00000267827, AC010320.1, ZNF766, ZNF480, AC010320.3, ZNF808, ZNF611, ZNF320,
ZNF888, ENSG00000269646, ZNF816, ZNF816-ZNF321P, ZNF160, ZNF665, ZNF765, MYADM, ENSG00000228323, NDUFA3, OSCAR, PRPF31, TFPT, RPS9, AC245052.1, LENG8, LENG8-AS1, ENSG00000267265, RDH13, AC010327.8, TNNT1, AC010327.5, AC010327.7, HSPBP1, KMT5C,
AC020922.4, RPL28, ISOC2, ZNF628, ENSG00000269859, NAT14, ZNF579, ZNF581, ZNF580, U2AF2, EPN1, AC008735.2, NLRP4, ZNF444, ZSCAN5A, ZSCAN5A-AS1, ENSG00000266907, ZNF460, ZNF460-AS1, ZNF543, ZNF548, ENSG00000269533, ZNF17, ZNF749, ZNF550,
ZNF530, ZNF134, ZNF551, ENSG00000269026, LOC124904784, ZNF274, ZNF544, ENSG00000283515, ZNF8-ERVK3-1, ZNF8-DT, ZNF8, ERVK3-1, ZNF837, ZNF584, ENSG00000232098, ZNF324, ZNF446, AC012313.7, ZBTB45, CHMP2A, TMEM18, TMEM18-DT, ENSG00000290112, EIPR1, TRAPPC12,
ADI1, LOC124907725, AC108488.1, RPS7, LOC124907726, COLEC11, AC010907.2, ENSG00000235665, ENSG00000236790, ID2, ITGB1BP1, CPSF3, YWHAQ, TAF1B, RRM2, ODC1, ENSG00000257135, E2F6, CDK8P1, AC012456.2, MIR3681HG, ENSG00000290030, TRIB2, NBAS, DDX1,
ENSG00000224604, TTC32, ENSG00000271991, LDAH, ENSG00000235497, UBXN2A, MFSD2B, WDCP, SF3B6, FAM228B, CENPO, PTRHD1, ENSG00000289567, ASXL2, RAB10, ENSG00000286707, SLC35F6, MAPRE3, AGBL5, AGBL5-AS1, KHK, CAD, MPV17, EIF2B4, SNX17,
ZNF513, PPM1G, NRBP1, IFT172, SUPT7L, SLC4A1AP, FOSL2, PPP1CB, LOC100505774, WDR43, SLC30A6, SLC30A6-DT, BIRC6, STRN, PRKD3, RMDN2, RNU6-951P, ATL2, SOS1, MAP4K3, MAP4K3-DT, AC009413.2, AC010883.3, C1GALT1C1L, LRPPRC,
ENSG00000288707, PPM1B, ENSG00000273106, ENSG00000285542, SRBD1, EPAS1, CRIPT, PIGF, TTC7A, MCFD2, FOXN2, LOC105374593, ERLEC1, ENSG00000115239, AC008280.3, RPS27A, CLHC1, MTIF2, CCDC88A, CFAP36, PPP4R3B-DT, PPP4R3B, PNPT1, VRK2, AC068193.1,
FANCL, AC007250.1, PAPOLG, PUS10, PEX13, USP34, USP34-DT, XPO1, CCT4, TMEM17, EHBP1, PELI1, AFTPH, ENSG00000260101, LINC02579, ENSG00000226756, SLC1A4, CEP68, LINC02245, ACTR2, ENSG00000273763, SPRED2, LOC105369167, RPS15AP15, MEIS1,
ENSG00000226819, ETAA1, LINC01829, C1D, PNO1, DNAAF10, PPP3R1, PPP3R1-AS1, AC017083.1, APLF, FBXO48, ARHGAP25, NFU1, AAK1, ANXA4, GMCL1, SNRNP27, PCBP1, PCBP1-AS1, LINC01816, C2orf42, TIA1, SNRPG, ENSG00000235035, NAGK,
AC007881.3, MCEE, MPHOSPH10, SPR, PRADC1, CCT7, ALMS1, ENSG00000285068, TPRKB, MTHFD2, AC073263.2, DCTN1, RTKN, INO80B, INO80B-WBP1, MOGS, AC005041.5, LBX2, LBX2-AS1, AC005041.3, LOXL3, DOK1, GCFC2, AC005034.6, SUCLG1,
ENSG00000289076, TMSB10, TGOLN2, ENSG00000290110, MAT2A, PARTICL, VAMP8, VAMP5, RNF181, ENSG00000288858, IMMT, AC009309.1, MRPL35, ENSG00000232508, EIF2AK3, EIF2AK3-DT, RPIA, ZNF514, ZNF2, ENSG00000289685, FAHD2A, STARD7, ENSG00000204685, TMEM127, CIAO1,
SNRNP200, KANSL3, LMAN2L, SEMA4C, ACTR1B, LOC124900516, TMEM131, MITD1, MRPL30, TXNDC9, EIF5B, REV1, PDCL3, RPL31, AC016738.1, CNOT11, RNF149, MIR5696, MAP4K4, IL1R1, IL18RAP, SLC67A2, TMEM182, FHL2, UXS1,
GCC2, LIMS1, CCDC138, MTLN, BUB1, LOC105373554, BCL2L11, AC017002.6, TMEM87B, TTL, CKAP2L, PAX8-AS1, SLC35F5, ACTR3, AC110769.2, DDX18, CCDC93, ENSG00000279227, INSIG2, DBI, C2orf76, TMEM37, EPB41L5, RALB, RNU4ATAC,
ENSG00000265451, CLASP1, NIFK-AS1, GYPC, RNU6-675P, IWS1, SFT2D3, POLR2D, SAP130, UGGT1, ENSG00000289982, VMA22, IMP4, MCM6, DARS1, DARS1-AS1, SPOPL, ENSG00000228043, ZEB2, ENSG00000273537, ENSG00000277444, ENSG00000232606, EPC2, KIF5C, AC023469.2,
ARL5A, STAM2, AC079790.2, ARL6IP6, PRPF40A, UPP2, ACVR1, BAZ2B, BAZ2B-AS1, MARCHF7, AC009961.1, TANK, ENSG00000224467, PSMD14, PSMD14-DT, COBLL1, CERS6, MIR4774, DHRS9, BBS5, ENSG00000251569, PPIG, SSB, METTL5, SP5,
LINC01124, GAD1, DLX1, ENSG00000288958, ENSG00000289413, ENSG00000230104, MAP3K20, OLA1, LINC01305, GPR155, ENSG00000226853, ENSG00000237380, MTX2, AC074286.1, HNRNPA3, AC079305.3, MIR4444-1, NFE2L2, PDE11A, OSBPL6, CHROMR, NCKAP1, NUP35, ITGAV, TFPI,
GULP1, OSGEPL1, OSGEPL1-AS1, NEMP2, NEMP2-DT, GLS, NABP1, ENSG00000288900, RNU6-169P, STK17B, COQ10B, SATB2, C2orf69, LOC101927687, TYW5, MAIP1, KCTD18, CLK1, NIF3L1, PPIL3, NDUFB3, HYCC2, CFLAR, STRADB, TRAK2,
BMPR2, AC064836.3, ENSG00000289490, FAM117B, ICA1L, CARF, WDR12, CYP20A1, ENSG00000289294, PARD3B, ENSG00000227946, NDUFS1, EEF1B2, CMKLR2, METTL21A, CCNYL1, IDH1, IDH1-AS1, LANCL1, ATIC, XRCC5, RPL37A, RPL37A-DT, AAMP, PNKD,
CATIP, CTDSP1, BCS1L, ZNF142, RNF25, STK36, TTLL4, NHEJ1, CNPPD1, ENSG00000290093, RETREG2, ABCB6, STK16, GLB1L, MIR153-1, SPEG, ASIC4, CHPF, TMEM198, STK11IP, LOC105373888, ACSL3, WDFY1, ENSG00000286239, MRPL44,
TRIP12, FBXO36, SP140, ENSG00000289157, CAB39, PSMD1, LINC00471, PTMA, ENSG00000289018, COPS7B, PDE6D, DIS3L2, EIF4E2, TIGD1, MIR5001, ATG16L1, USP40, SCLY, ESPNL, IFT54, NDUFA10, ANKMY1, DUSP28, CAPN10, CAPN10-DT,
MTERF4, ENSG00000289253, PPP1R7, PASK, DTYMK, ING5, ZCCHC3, NRSN2, NRSN2-AS1, TRIB3, TBC1D20, FAM110A, PSMF1, AL110114.1, NSFL1C, SIRPG-AS1, STK35, SNRPB, ZNF343, ENSG00000256566, IDH3B, ENSG00000228293, PCED1A, VPS16, PTPRA,
UBOX5, FASTKD5, ATRN, PANK2, ENSG00000229539, SMOX, TMX4, ENSG00000229766, MKKS, SLX4IP, AL050403.2, ESF1, NDUFAF5, SNRPB2, AL034428.1, SNX5, MGME1, SEC23B, SMIM26, ENSG00000284776, DTD1, NAA20, CFAP61, CRNKL1, XRN2,
AL117332.1, NXT1, ENSG00000234832, LINC01431, GZF1, ACSS1, GINS1, FRG1CP, ENSG00000291100, ENSG00000282870, ID1, ENSG00000289875, MIR3193, TPX2, ENSG00000289492, TTLL9, NOL4L, COMMD7, ENSG00000285382, DNMT3B, CDK5RAP1, ENSG00000288878, NECAB3, AL121906.1, RALY,
RALY-AS1, EIF2S2, ITCH, ENSG00000289720, PIGU, TP53INP2, ACSS2, TRPC4AP, EDEM2, ENSG00000235214, EIF6, UQCC1, GDF5, CEP250, MIR1289-1, CPNE1, RBM12, ROMO1, NFS1, RBM39, SCAND1, TGIF2, DLGAP4-AS1, RAB5IF, DSN1,
MTCL2, SAMHD1, RBL1, AL136172.1, MROH8, RPN2, MANBAL, SRC, CTNNBL1, RALGAPB, DHX35, ENSG00000261431, AL023803.3, PLCG1, PLCG1-AS1, LPIN3, CHD6, SRSF6, ENSG00000288000, TTPAL, PKIG, ADA, KCNK15, LINC01260, AL118522.1,
YWHAB, AL008725.1, STK4, STK4-DT, ENSG00000233352, SLPI, SYS1, SYS1-DBNDD2, DBNDD2, PIGT, DNTTIP1, WFDC3, ACOT8, ZSWIM3, ZSWIM1, PLTP, ZNF335, SLC12A5, NCOA5, LOC100131496, ZMYND8, ENSG00000289848, ARFGEF2, STAU1, KCNB1,
B4GALT5, RNF114, SNAI1, UBE2V1, CEBPB, CEBPB-AS1, RN7SL672P, RIPOR3, PARD6B, ADNP, ADNP-AS1, DPM1, MOCS3, ENSG00000235415, AURKA, CSTF1, CASS4, RTF2, RBM38, STX16-NPEPL1, ATP5F1E, ENSG00000289837, PPP1R3D, FAM217B, MTG2,
ENSG00000289537, ADRM1, RPS21, RPS21-DT, CABLES2, AL499627.1, LOC105376995, AL357033.3, MRGBP, OGFR-AS1, DIDO1, GID8, ENSG00000272259, PPDPF, PTK6, HELZ2, STMN3, TPD52L2, ENSG00000268858, ENSG00000290226, SOX18, PCMTD2, ENSG00000286155, RBM11, HSPA13

Transcription factor: IRF2 (interferon regulatory factor 2)
